Gene list: ESF1
Organism: Saccharomyces cerevisiae
Source: YeastEnrichr library PPI Hubs BioGRID 2018
Set type: interaction partners of the named gene

Genes (75):
- CBF5 (pseudouridine synthase CBF5)
- HMT1 (protein-arginine omega-N methyltransferase HMT1)
- BRE5 (Bre5p)
- GIR2 (Gir2p)
- RPL4A (60S ribosomal protein uL4 RPL4A)
- PAT1 (deadenylation-dependent mRNA-decapping factor PAT1)
- NOC4 (ribosome biosynthesis protein NOC4)
- RPS3 (40S ribosomal protein uS3 RPS3)
- SBP1 (Sbp1p)
- UTP22 (rRNA-processing protein UTP22)
- CCR4 (CCR4-NOT core exoribonuclease subunit CCR4)
- NSR1 (Nsr1p)
- MPT5 (Mpt5p)
- DHH1 (DExD/H-box ATP-dependent RNA helicase DHH1)
- DSN1 (MIND complex subunit DSN1)
- PAA1 (polyamine acetyltransferase)
- RPC82 (DNA-directed RNA polymerase III subunit C82)
- RRP3 (RNA-dependent ATPase RRP3)
- NOP9 (RNA-binding RNA processing protein NOP9)
- UTP9 (Utp9p)
- LAA1 (AP-1 complex accessory protein LAA1)
- CCT2 (chaperonin-containing T-complex subunit CCT2)
- RPL3 (60S ribosomal protein uL3 RPL3)
- GAR1 (H/ACA snoRNP pseudouridylase subunit GAR1)
- GIN4 (protein kinase GIN4)
- IMD3 (IMP dehydrogenase IMD3)
- ENP2 (ribosome biosynthesis protein ENP2)
- ESF2 (RNA-binding ATPase activator ESF2)
- PDE2 (3',5'-cyclic-nucleotide phosphodiesterase PDE2)
- HCA4 (RNA-dependent ATPase HCA4)
- YRA1 (RNA-binding protein YRA1)
- KRR1 (ribosome biosynthesis protein KRR1)
- RVS167 (amphiphysin)
- SSA1 (Hsp70 family ATPase SSA1)
- BUL2 (ubiquitin-ubiquitin ligase BUL2)
- CRM1 (exportin CRM1)
- RPF2 (rRNA-binding ribosome biosynthesis protein RPF2)
- GFA1 (glutamine--fructose-6-phosphate transaminase (isomerizing) GFA1)
- PUT3 (Put3p)
- BFR2 (rRNA-processing protein BFR2)
- BFR1 (Bfr1p)
- MIS1 (trifunctional formate-tetrahydrofolate ligase/methenyltetrahydrofolate cyclohydrolase/methylenetetrahydrofolate dehydrogenase MIS1)
- CKA2 (casein kinase 2 catalytic subunit CKA2)
- SEC65 (RNA-binding signal recognition particle subunit SEC65)
- RRS1 (ribosome biogenesis protein RRS1)
- NOP53 (Nop53p)
- RPL10 (60S ribosomal protein uL16 RPL10)
- MSS116 (ATP-dependent RNA helicase)
- RPS1A (40S ribosomal protein eS1 RPS1A)
- MMS22 (Mms22p)
- NOP58 (RNA-processing protein NOP58)
- RRP5 (Rrp5p)
- LCP5 (small subunit rRNA maturation protein LCP5)
- CKB1 (casein kinase 2 regulatory subunit CKB1)
- LHP1 (tRNA maturation protein LHP1)
- ESF1 (pre-rRNA-processing protein ESF1)
- HTB1 (histone H2B)
- PWP2 (snoRNA-binding rRNA-processing protein PWP2)
- SIR4 (chromatin-silencing protein SIR4)
- UTP10 (snoRNA-binding rRNA-processing protein UTP10)
- RLP7 (Rlp7p)
- RPP0 (60S ribosomal protein uL10 RPP0)
- RPS2 (40S ribosomal protein uS5 RPS2)
- NOP12 (rRNA-processing protein NOP12)
- GIS2 (mRNA-binding translational activator GIS2)
- CKA1 (casein kinase 2 catalytic subunit CKA1)
- PUF3 (mRNA-binding protein PUF3)
- NOP1 (rRNA methyltransferase NOP1)
- UTP4 (small subunit rRNA maturation protein UTP4)
- PUF6 (Puf6p)
- PMA1 (H(+)-exporting P2-type ATPase PMA1)
- SPT5 (transcription elongation factor SPT5)
- RPS11A (40S ribosomal protein uS17 RPS11A)
- CDC33 (translation initiation factor eIF4E)
- CAT8 (DNA-binding transcription factor CAT8)
